Gene set: C80
Species: Homo sapiens
Database: Harmonizome dataset DepMap CRISPR Gene Dependency
Link: https://depmap.org/portal/cell_line/ACH-001459
Set type: cell line
Association: gene-cell line associations by sensitivity of cell line to gene knockdown
Measurement: relative cell proliferation

Genes (861):
TNFSF15, ZNF561, SLC61A1, KRTAP5-2, SMDT1, TMEM229A, CD14, AGR2, YY2, NOTCH1, LOXL1, SLC17A9, HSD11B1, THUMPD2, TACSTD2, PLD4, FGF12, HES1, GRXCR1, PARP3, ACOT9, ABHD4, TMTC2, HSD17B11, ZNF329,
GABRA6, GIMAP8, DOK5, SATB2, DEFA6, TLL1, CCDC24, ABHD16A, POPDC2, ICAM4, CAPSL, CDX2, IL4, OCEL1, SRRM5, KNCN, THEM6, OSGIN2, SPPL2C, SGMS2, SNX12, MTUS1, CYP2J2, SHPK, ADCY10,
BLOC1S5, ATP6V0E2, PDE4B, PTH2R, GBX2, TENT5B, IL13, ZNF845, FUCA2, GAS2, NIM1K, NANOS1, ZNF670, PPP1R3G, EML4, RBBP9, STOX1, MAP3K2, CFAP206, IFI44, SYNGR1, RABAC1, CCDC7, PTGIS, CNTNAP5,
DLG4, MS4A4A, RASL10B, SPINK5, CD6, TBC1D8B, METRN, RBPMS, PPARA, TCEAL1, XXYLT1, CCDC17, PRAMEF14, ATP13A4, ATOH7, ZNF44, BORCS7, MKX, IKBIP, MTRES1, WDR41, TRNP1, MTURN, SEMA3D, MAPK3,
UMODL1, CTSO, SLC6A2, MAP1LC3C, CACNA1H, PRDX4, MRGPRX4, MS4A2, BHLHE22, ZP2, PDIA5, RIPOR3, LMBRD1, FIBCD1, ATP9B, GPT, HIC1, FAM47C, SVIP, CALML6, MAP3K6, ENDOV, RNF215, PTCHD4, REG1A,
KLRG2, CA6, PPP1R36, ESRP2, DYNC2LI1, STOML1, CAVIN3, TANGO2, FBXO44, SLITRK6, CHGA, ASB17, HLA-DOB, EMILIN3, ULBP1, TMEM71, ST6GAL1, CABLES2, PPP4R1, OR51A2, C1orf146, GHR, GCNT4, TMEM178A, ZNF567,
CMTM6, PRPS1L1, ZNF540, LSR, FLT1, KREMEN2, HINT3, DDX25, LACTB2, AP1B1, SHF, SLC15A3, GPATCH3, FRMD3, MTHFD1L, C11orf65, GRIA2, EID1, POFUT4, PHF20L1, BBS5, RHEX, MESP2, DEFB112, COL14A1,
ZNF346, MSH4, FOXD2, ZNF205, RCVRN, MOK, WHAMM, SLCO4A1, ROBO2, TMEM33, HACD2, TUSC3, CD200R1, CCDC62, GGH, TBC1D17, SHISAL2A, MACC1, SLC19A2, PPP1R3D, KCTD18, RITA1, MTHFS, SERPINB6, EYA1,
SLC10A4, HTR3C, COPS9, ZNF428, DGKB, ELFN1, GSDMD, SCNN1D, PPP1R12B, TGM1, PCGF6, ENPP1, F7, OSBP2, DYNC2H1, FMO2, CCND2, ZDHHC23, ADAMTSL2, TP53INP1, OR4S2, ATP5MK, RRAD, CLEC4F, DMD,
MICA, HECTD3, LYZL6, HSF2, LARP6, TPRG1L, CDC50B, MS4A12, CIBAR2, RCN1, IGFBP3, CCDC167, CCDC117, ZBED4, GNPTAB, CSRP3, HOXA11, ICAM5, DRD3, C9orf85, CNNM3, PIWIL2, CTSC, AHCYL2, TMEM25,
SMPD1, TAS2R40, CRB1, TSTD1, PRXL2C, CHRNB2, PM20D2, OR51M1, PIANP, MINDY2, GTF2A1L, CACNG6, PWWP2A, LPO, NGB, HESX1, PTPN13, ASPHD2, FLNC, ADRB2, BCKDHB, GPR19, TUBAL3, FBXO45, PARP10,
PTPRT, AGMAT, TRMT61B, PRKCD, UBE2A, MBIP, UNG, CRYGN, SPATA20, PTH1R, SORCS3, DHRS4L2, CMTM8, GOLGB1, SCN1B, LANCL3, FBXO2, NOTUM, SGCE, TMEM259, ALDH7A1, SYDE1, HOXB8, TMEM176A, SAMHD1,
BRICD5, ZPBP2, OR10A7, OR51L1, SUN3, PLA2G4A, HFE, CES3, H2AP, MEGF6, TMOD3, CD160, STAP2, EFNA1, TTN, TMPRSS11A, RBBP8NL, RLN1, CDCA2, MTFP1, BLID, MARCHF4, KCNU1, ELFN2, TRIM69,
RIT1, SPAG16, SLC30A4, TBC1D26, DEPDC1B, CNKSR2, PCDHA3, HOXB5, MKNK2, PCMTD2, MTMR11, ZNF148, PCNX2, FIGLA, MAGEB16, COL9A2, REPS1, ZNF714, DLGAP2, FXYD4, GLIS1, ABLIM2, WFDC1, SCAMP2, MSTN,
HIF1A, TCF7L2, ZNF587, KLRF2, GPAM, OLIG2, QPCTL, DCD, FRG1, FNDC10, RAB15, SAPCD2, STARD4, PRTN3, CLSTN3, MPI, SCUBE1, DNAJB12, BCL6B, DLX2, GABRR2, XIAP, TTLL11, JAKMIP3, ARFIP1,
TRIM38, OR2AT4, MARCHF6, ANGPTL4, UGCG, OR4D2, LRP1B, CDK5R2, VWA1, IL18, ZNF417, DNM3, FLVCR2, GID4, LIPI, ANKHD1, SLC19A3, GABRQ, EXTL1, KLK7, BBOF1, KCNG4, BCO1, ZFP14, CCR10,
CNTN4, MB21D2, CD9, RFX3, USP6, KANK3, ROPN1L, NUDT19, EMID1, C1orf116, SLCO1A2, LCMT2, ARMH1, PAPPA, ANP32E, IGSF3, XAGE3, KIF17, OR9I1, TENM1, LYSMD2, ACTL10, ENKD1, FCRL4, CTNNB1,
SP1, FLRT3, PKNOX2, ACOT6, OLFM2, SLC48A1, ZNF491, ANKRD39, ORAI3, FBXL15, LPIN3, MRM1, ARHGEF28, GPR137B, PSPC1, H4C7, LIX1L, SMCR8, RDH16, TCTN2, COL4A6, SCRN1, MTMR4, IQCH, HS3ST4,
PCDHGB6, EML6, TMEM14A, PRKAA1, SLC6A12, ERLIN1, HNF1A, CITED4, SGSH, SYNE4, FERMT1, C1orf52, SACK1E, ERAP1, HAAO, SLC2A5, USP4, HPSE2, CPA5, B3GNT5, SIGLEC6, RAB11A, PXMP4, HOXC13, IFT43,
COL21A1, RLN3, ETFRF1, MAPK12, NUDT10, MMP11, CSPP1, SLC28A2, CRYBA2, APOBEC3B, FAM131A, CFC1B, HLA-DPA1, CASP6, TRDN, ZNF726, KRTCAP3, GRIK5, SLC12A1, KMO, C1orf122, OR4D11, C19orf33, CSTF2, NIPAL4,
NPBWR1, EID2, CDR2L, CHRNA1, PHLPP2, ACY3, WNT5B, SLC6A5, UBAC2, AURKC, ATOSA, HNRNPUL2, DTNA, FZR1, SHC1, DRP2, CELF1, SPRR4, PIGG, CLDN19, SLC9A5, HYAL2, KCNG2, FAM234B, ZNF776,
GPR132, ZNF607, ZNF558, UBE2O, DUSP9, CGB7, RRAS, METTL21C, SLC25A27, NAA30, SOX9, CTXN3, SERINC4, MYOM1, MXD1, ARID1A, PSMB11, BRK1, GATA5, GJD3, CAPS2, CLEC2L, OR2T12, GAREM2, GCDH,
WDR20, CCDC198, ANGPT2, MYEOV, STAT5A, ZNF92, ABTB3, FBXL6, FADD, CST9, ARRDC5, NOL3, ARHGEF16, SAMD15, HMGCL, CALML5, CLCNKA, SETX, ABR, PTPRO, SLC25A14, PLA1A, TCEA2, SLC27A2, ITIH3,
LHFPL6, RIMKLB, HSPB6, EPHB6, NR0B2, CLINT1, PRSS54, GPR137C, TMPRSS3, NKAIN1, DBNDD2, KLF14, TTC7A, PCDHGB3, PLBD1, SUCLG2, SPINT3, PCDHB12, SCO2, SZRD1, OR1L6, MARCHF10, BPHL, RIMS4, IL12A,
IER3IP1, DLEC1, PDZD8, ANO6, TMEM143, COG7, ETV2, GFI1B, CA9, PHLDA2, PRKCE, MCU, PGM2, MAP3K20, RAB9A, CEP43, CHRNE, AGPAT3, GABARAPL2, PACS2, LTF, TTC9, LGR4, PRR7, OR11A1,
CKS2, PGRMC1, DHRS11, CEACAM6, LONRF2, LMNTD2, TMED8, HOXC6, SPSB4, SNAP25, CPB1, TFDP3, REN, ST8SIA2, FGL1, LAGE3, ABCB11, BEAN1, OR2A5, GRIN2B, EXOC6B, MVB12B, ADGRG7, MISO1, PIK3CD,
CASD1, CLK1, MSMB, PLSCR1, CTTNBP2NL, CCDC178, MAGEB3, TTLL9, ZNF560, MAPK15, FAM3C, NUAK1, CEMP1, FSTL5, CHKA, METTL26, XPO7, GPR45, KCNJ9, MIA3, MLLT3, HOXB13, MMP28, AHI1, TTC12,
NMNAT2, GIGYF1, FSCN2, CRYGB, APH1A, IRS2, OTOG, NEK1, SRA1, SPEF1, HOXB6, FAM110D, CCDC28B, H2AC25, TBC1D20, CPN1, DCAF8, EYA3, MIPOL1, SREBF1, OR5AN1, OR8B2, MARCHF1, CFAP58, GDF10,
TPP2, ABCB5, NPC1L1, PAQR9, C9, S1PR1, SMARCD2, CCDC110, AMFR, CES5A, S100A14, PDPN, TNFRSF10A, SELENOM, DUSP3, ZNF549, VMA21, SOWAHC, DNAAF6, SPA17, AK9, QPCT, RARB, POU2F1, NOA1,
STK36, BCL7B, MRPL44, EDDM3B, NKX3-1, MMP21, SMIM3, PLEKHG7, FHDC1, KIF13A, LRATD1, CLEC5A, ADAMTS13, SPATA31G1, THAP6, HTRA2, SDF2L1, C16orf89, AQP11, SUV39H2, LUC7L2, NAPEPLD, PCDHA12, UBL4B, GYPE,
ANKK1, ARR3, SLC26A4, RPE65, TMPRSS9, PABPC4, OVCA2, CLTCL1, CCDC78, TMEM44, RASGRP1, SLC17A3, TMEM260, TCHH, SPNS1, ZDHHC13, ZNF106, KIAA0408, MIP, SERPINA6, TMEM230, GDF5, PTCH2, TNC, TMEM130,
BCO2, TRAK1, KRT39, SLC5A4, GLA, CDK5RAP3, MT1B, STMN3, TAL1, AVPI1, ZNF442, ASCC3, CDNF, RIMS1, METTL13, WIZ, DRC11, CIITA, GNAS, SMAD4, SLC6A20, DLX4, S1PR5, SLC22A23, ZNF844,
SEMA3F, HCST, N4BP2L2, ATP23, MATN1, LPAR4, TOX4, TYW3, MTRF1L, CAP2, SLC25A42, TIGD4, RPS6KA3, C11orf42, FEM1C, CRTC1, TUFM, REX1BD, LCN9, UBE3D, LRRC18, LRRC71, KDM4E, TRAM2, CXCL3,
VPS4A, C10orf62, OCIAD2, GREM2, PCIF1, SLC13A1, LRRC17, PLA2G7, CDKN1C, EPDR1, BCLAF3, VSIG10L, BTBD10, POU4F3, OR6C65, TCL1A, CREB3L1, DHRS7C, MPC2, PTPN7, CIB2, RAB39B, YAP1, C2orf68, ABCA10,
ERAL1, STC2, LRRC26, CLTB, ZNF708, ABHD15, ZNF585A, L3MBTL1, SERPING1, CSF3, ZNF783
